Periodontal disease
Homo sapiens, miEAA, MNDR precursor

microRNAs (547):
hsa-let-7a-1, hsa-let-7a-2, hsa-let-7a-3, hsa-let-7b, hsa-let-7c, hsa-let-7d, hsa-let-7e, hsa-let-7f-1, hsa-let-7f-2, hsa-let-7g, hsa-let-7i, hsa-mir-1-1, hsa-mir-1-2, hsa-mir-100, hsa-mir-101-1, hsa-mir-101-2, hsa-mir-103a-1, hsa-mir-103a-2, hsa-mir-103b-1, hsa-mir-103b-2, hsa-mir-105-1, hsa-mir-105-2, hsa-mir-106a, hsa-mir-106b, hsa-mir-107,
hsa-mir-10a, hsa-mir-10b, hsa-mir-1179, hsa-mir-1180, hsa-mir-1181, hsa-mir-1183, hsa-mir-1202, hsa-mir-1207, hsa-mir-122, hsa-mir-1224, hsa-mir-1227, hsa-mir-1228, hsa-mir-1229, hsa-mir-1231, hsa-mir-1233-1, hsa-mir-1233-2, hsa-mir-1234, hsa-mir-1236, hsa-mir-124-1, hsa-mir-124-2, hsa-mir-124-3, hsa-mir-1245a, hsa-mir-1245b, hsa-mir-1246, hsa-mir-1247,
hsa-mir-1249, hsa-mir-1256, hsa-mir-1258, hsa-mir-125a, hsa-mir-125b-1, hsa-mir-125b-2, hsa-mir-126, hsa-mir-1260a, hsa-mir-1266, hsa-mir-127, hsa-mir-1271, hsa-mir-1273c, hsa-mir-1275, hsa-mir-128-1, hsa-mir-128-2, hsa-mir-1285-1, hsa-mir-1285-2, hsa-mir-1286, hsa-mir-1287, hsa-mir-129-1, hsa-mir-129-2, hsa-mir-1290, hsa-mir-1293, hsa-mir-1296, hsa-mir-1297,
hsa-mir-1299, hsa-mir-1301, hsa-mir-1302-1, hsa-mir-1302-2, hsa-mir-1302-3, hsa-mir-1302-4, hsa-mir-1302-5, hsa-mir-1302-6, hsa-mir-1302-7, hsa-mir-1302-8, hsa-mir-1303, hsa-mir-1305, hsa-mir-130a, hsa-mir-130b, hsa-mir-132, hsa-mir-1322, hsa-mir-1323, hsa-mir-133a-1, hsa-mir-133a-2, hsa-mir-133b, hsa-mir-134, hsa-mir-135a-1, hsa-mir-135a-2, hsa-mir-135b, hsa-mir-136,
hsa-mir-137, hsa-mir-138-1, hsa-mir-138-2, hsa-mir-139, hsa-mir-140, hsa-mir-141, hsa-mir-142, hsa-mir-143, hsa-mir-144, hsa-mir-145, hsa-mir-1469, hsa-mir-146a, hsa-mir-146b, hsa-mir-1471, hsa-mir-147a, hsa-mir-147b, hsa-mir-148a, hsa-mir-148b, hsa-mir-149, hsa-mir-150, hsa-mir-151a, hsa-mir-151b, hsa-mir-152, hsa-mir-153-1, hsa-mir-153-2,
hsa-mir-154, hsa-mir-155, hsa-mir-15a, hsa-mir-15b, hsa-mir-16-1, hsa-mir-16-2, hsa-mir-17, hsa-mir-181a-1, hsa-mir-181a-2, hsa-mir-181b-1, hsa-mir-181b-2, hsa-mir-181c, hsa-mir-181d, hsa-mir-182, hsa-mir-1827, hsa-mir-183, hsa-mir-184, hsa-mir-185, hsa-mir-186, hsa-mir-187, hsa-mir-188, hsa-mir-18a, hsa-mir-18b, hsa-mir-1909, hsa-mir-190a,
hsa-mir-190b, hsa-mir-191, hsa-mir-1915, hsa-mir-192, hsa-mir-193a, hsa-mir-193b, hsa-mir-194-1, hsa-mir-194-2, hsa-mir-195, hsa-mir-196a-1, hsa-mir-196a-2, hsa-mir-196b, hsa-mir-197, hsa-mir-198, hsa-mir-199a-1, hsa-mir-199a-2, hsa-mir-199b, hsa-mir-19a, hsa-mir-19b-1, hsa-mir-19b-2, hsa-mir-200a, hsa-mir-200b, hsa-mir-200c, hsa-mir-202, hsa-mir-204,
hsa-mir-205, hsa-mir-206, hsa-mir-208a, hsa-mir-208b, hsa-mir-20a, hsa-mir-20b, hsa-mir-21, hsa-mir-210, hsa-mir-211, hsa-mir-2110, hsa-mir-212, hsa-mir-214, hsa-mir-215, hsa-mir-216a, hsa-mir-216b, hsa-mir-217, hsa-mir-218-1, hsa-mir-218-2, hsa-mir-22, hsa-mir-221, hsa-mir-222, hsa-mir-223, hsa-mir-224, hsa-mir-2355, hsa-mir-23a,
hsa-mir-23b, hsa-mir-24-1, hsa-mir-24-2, hsa-mir-25, hsa-mir-26a-1, hsa-mir-26a-2, hsa-mir-26b, hsa-mir-27a, hsa-mir-27b, hsa-mir-28, hsa-mir-2861, hsa-mir-296, hsa-mir-297, hsa-mir-298, hsa-mir-299, hsa-mir-29a, hsa-mir-29b-1, hsa-mir-29b-2, hsa-mir-29c, hsa-mir-300, hsa-mir-301a, hsa-mir-301b, hsa-mir-302a, hsa-mir-302b, hsa-mir-302c,
hsa-mir-302d, hsa-mir-302e, hsa-mir-302f, hsa-mir-30a, hsa-mir-30b, hsa-mir-30c-1, hsa-mir-30c-2, hsa-mir-30d, hsa-mir-30e, hsa-mir-31, hsa-mir-3130-1, hsa-mir-3130-2, hsa-mir-3148, hsa-mir-3151, hsa-mir-3163, hsa-mir-3179-1, hsa-mir-3179-2, hsa-mir-3179-3, hsa-mir-3186, hsa-mir-3196, hsa-mir-32, hsa-mir-320a, hsa-mir-320b-1, hsa-mir-320b-2, hsa-mir-320c-1,
hsa-mir-320c-2, hsa-mir-320d-1, hsa-mir-320d-2, hsa-mir-320e, hsa-mir-323a, hsa-mir-323b, hsa-mir-324, hsa-mir-325, hsa-mir-326, hsa-mir-328, hsa-mir-329-1, hsa-mir-329-2, hsa-mir-330, hsa-mir-331, hsa-mir-335, hsa-mir-337, hsa-mir-338, hsa-mir-339, hsa-mir-33a, hsa-mir-33b, hsa-mir-340, hsa-mir-342, hsa-mir-345, hsa-mir-346, hsa-mir-34a,
hsa-mir-34b, hsa-mir-34c, hsa-mir-361, hsa-mir-362, hsa-mir-363, hsa-mir-365a, hsa-mir-365b, hsa-mir-367, hsa-mir-369, hsa-mir-370, hsa-mir-371a, hsa-mir-372, hsa-mir-373, hsa-mir-374a, hsa-mir-374b, hsa-mir-375, hsa-mir-376a-1, hsa-mir-376a-2, hsa-mir-376b, hsa-mir-376c, hsa-mir-377, hsa-mir-378a, hsa-mir-378b, hsa-mir-378c, hsa-mir-378d-1,
hsa-mir-378d-2, hsa-mir-378e, hsa-mir-378f, hsa-mir-378g, hsa-mir-378h, hsa-mir-378i, hsa-mir-379, hsa-mir-381, hsa-mir-382, hsa-mir-383, hsa-mir-384, hsa-mir-3940, hsa-mir-409, hsa-mir-410, hsa-mir-411, hsa-mir-421, hsa-mir-422a, hsa-mir-423, hsa-mir-424, hsa-mir-425, hsa-mir-4257, hsa-mir-429, hsa-mir-4306, hsa-mir-431, hsa-mir-432,
hsa-mir-433, hsa-mir-448, hsa-mir-449a, hsa-mir-449b, hsa-mir-449c, hsa-mir-450a-1, hsa-mir-450a-2, hsa-mir-450b, hsa-mir-451a, hsa-mir-451b, hsa-mir-452, hsa-mir-454, hsa-mir-455, hsa-mir-483, hsa-mir-484, hsa-mir-485, hsa-mir-487a, hsa-mir-487b, hsa-mir-488, hsa-mir-489, hsa-mir-490, hsa-mir-491, hsa-mir-492, hsa-mir-493, hsa-mir-494,
hsa-mir-495, hsa-mir-497, hsa-mir-498, hsa-mir-499a, hsa-mir-499b, hsa-mir-500a, hsa-mir-500b, hsa-mir-501, hsa-mir-502, hsa-mir-503, hsa-mir-504, hsa-mir-505, hsa-mir-506, hsa-mir-507, hsa-mir-508, hsa-mir-509-1, hsa-mir-509-2, hsa-mir-509-3, hsa-mir-510, hsa-mir-511, hsa-mir-512-1, hsa-mir-512-2, hsa-mir-513a-1, hsa-mir-513a-2, hsa-mir-513b,
hsa-mir-513c, hsa-mir-514a-1, hsa-mir-514a-2, hsa-mir-514a-3, hsa-mir-515-1, hsa-mir-515-2, hsa-mir-516a-1, hsa-mir-516a-2, hsa-mir-516b-1, hsa-mir-516b-2, hsa-mir-517a, hsa-mir-517c, hsa-mir-518a-1, hsa-mir-518a-2, hsa-mir-518b, hsa-mir-518c, hsa-mir-518e, hsa-mir-518f, hsa-mir-519a-1, hsa-mir-519a-2, hsa-mir-519b, hsa-mir-519c, hsa-mir-519d, hsa-mir-519e, hsa-mir-520a,
hsa-mir-520b, hsa-mir-520c, hsa-mir-520d, hsa-mir-520e, hsa-mir-520f, hsa-mir-520g, hsa-mir-520h, hsa-mir-521-1, hsa-mir-521-2, hsa-mir-522, hsa-mir-523, hsa-mir-524, hsa-mir-525, hsa-mir-526a-1, hsa-mir-526a-2, hsa-mir-526b, hsa-mir-527, hsa-mir-532, hsa-mir-539, hsa-mir-542, hsa-mir-544a, hsa-mir-544b, hsa-mir-545, hsa-mir-548a-1, hsa-mir-548a-2,
hsa-mir-548a-3, hsa-mir-548b, hsa-mir-548c, hsa-mir-548d-1, hsa-mir-548d-2, hsa-mir-550a-1, hsa-mir-550a-2, hsa-mir-550a-3, hsa-mir-550b-1, hsa-mir-550b-2, hsa-mir-551a, hsa-mir-552, hsa-mir-557, hsa-mir-561, hsa-mir-564, hsa-mir-567, hsa-mir-569, hsa-mir-570, hsa-mir-571, hsa-mir-572, hsa-mir-574, hsa-mir-575, hsa-mir-577, hsa-mir-582, hsa-mir-583,
hsa-mir-584, hsa-mir-589, hsa-mir-590, hsa-mir-591, hsa-mir-592, hsa-mir-593, hsa-mir-595, hsa-mir-596, hsa-mir-598, hsa-mir-599, hsa-mir-600, hsa-mir-601, hsa-mir-602, hsa-mir-603, hsa-mir-605, hsa-mir-608, hsa-mir-610, hsa-mir-611, hsa-mir-612, hsa-mir-614, hsa-mir-615, hsa-mir-616, hsa-mir-617, hsa-mir-619, hsa-mir-621,
hsa-mir-622, hsa-mir-624, hsa-mir-625, hsa-mir-627, hsa-mir-628, hsa-mir-629, hsa-mir-630, hsa-mir-632, hsa-mir-633, hsa-mir-635, hsa-mir-636, hsa-mir-637, hsa-mir-638, hsa-mir-640, hsa-mir-641, hsa-mir-642a, hsa-mir-642b, hsa-mir-646, hsa-mir-647, hsa-mir-648, hsa-mir-650, hsa-mir-652, hsa-mir-654, hsa-mir-655, hsa-mir-657,
hsa-mir-658, hsa-mir-659, hsa-mir-660, hsa-mir-661, hsa-mir-662, hsa-mir-663a, hsa-mir-663b, hsa-mir-668, hsa-mir-671, hsa-mir-675, hsa-mir-7-1, hsa-mir-7-2, hsa-mir-7-3, hsa-mir-708, hsa-mir-711, hsa-mir-718, hsa-mir-744, hsa-mir-758, hsa-mir-760, hsa-mir-765, hsa-mir-766, hsa-mir-767, hsa-mir-769, hsa-mir-873, hsa-mir-874,
hsa-mir-885, hsa-mir-9-1, hsa-mir-9-2, hsa-mir-9-3, hsa-mir-922, hsa-mir-92a-1, hsa-mir-92a-2, hsa-mir-92b, hsa-mir-93, hsa-mir-933, hsa-mir-935, hsa-mir-938, hsa-mir-941-1, hsa-mir-941-3, hsa-mir-941-4, hsa-mir-942, hsa-mir-944, hsa-mir-95, hsa-mir-96, hsa-mir-98, hsa-mir-99a, hsa-mir-99b
